Relations of Homo sapiens USP37 in MSigDB transcription factor motif sets, through Pathway Commons

USP37 has its expression controlled by AHR; E2F1; E2F4; EGR2; ESRRA; HIF1A; HNF4A; IRF1; NR2F2; NRF1; PITX2; PPARA; PPARG; RB1; SP1; TCF3; TFDP1; TFDP2; ZEB1.